Organism: Homo sapiens
Source: Rat Genome Database disease ontology annotations
Evidence codes: EXP inferred from experiment; IAGP association of genotype and phenotype; ISS sequence or structural similarity

Genes annotated directly (4):
- GRIN2A (glutamate ionotropic receptor NMDA type subunit 2A): IAGP from ClinVar PMID:25741868
- ALDH7A1 (aldehyde dehydrogenase 7 family member A1): EXP from CTD PMID:28087462; IAGP from ClinVar; IAGP from ClinVar PMID:16159904; 32 more
- PNKP (polynucleotide kinase 3'-phosphatase): IAGP from ClinVar PMID:25741868
- PLPBP (pyridoxal phosphate binding protein): EXP from CTD

Disease: pyridoxine-dependent epilepsy
An epilepsy that is characterized by intractable seizures within the first weeks to months of life that are not controlled with antiepileptic drugs but respond both clinically and electrographically to large daily supplements of pyridoxine.
Identifier: DOID:0080768
Synonyms: EPD; PDE; pyridoxine dependency; pyridoxine dependency with seizures; pyridoxine-dependent seizures; vitamin B6-dependent seizures
Parent terms: is a autosomal recessive disease; is a early-onset epilepsy
Child terms with annotated genes: early-onset vitamin B6-dependent epilepsy 4 (1); early-onset vitamin B6-dependent epilepsy 1 (1)
